Mitotic checkpoint complex
Homo sapiens, Enrichr library Jensen COMPARTMENTS

Set type: proteins located in a subcellular compartment
Resource: http://compartments.jensenlab.org/

Genes (133):
HASPIN CELA3B ANAPC1 ITGB3BP CENPP TPR NDC80 CEP126 CENPC ZWINT CENPN RSF1 MRPL13 CENPQ SNUPN PCNT CENPA DDX11 ERCC6L GGCT MAD2L1BP MXD3 KNTC1 PTK7 COG3
KNSTRN RANGAP1 PAQR7 FRMD7 KIF11 MAD1L1 SYDE1 ARMCX1 MAD2L1 CENPT FAT3 SPC24 UBE2S WNT5B RINT1 HJV SEMA7A CDC27 BUB1B ZRANB3 TTK CHFR ORC5 AGTRAP CENPK
NSL1 SHF GNAL CENPS KIF18A DCC MCCC1 ANAPC10 CENPH CENPU ZW10 NUF2 PRPF6 CDK1 RGPD2 ESPL1 SGO1 CENPO BUB3 KDM4B GORASP1 AURKB TP53 CENPF SPDL1
TUBGCP3 CAMK2A MTUS2 RGS3 PAF1 MAD2L2 FBXO5 USO1 BUB1 SERPINB3 CAMLG ANAPC15 MCC CDKN2B CENPE TUBGCP2 RPL12 ZWILCH UBE2C INS CCNB1 KAT5 MAP3K8 CES2 LARS2
KIF20A TRIP13 INCENP CDCA8 C11orf24 CENPL IARS2 HELB AJUBA KNL1 PRAP1 COA4 NEK2 CENPM PTTG1 AURKA CDC23 RANBP2 TRRAP CMA1 REN NUP98 MMP10 CENPI CR1
PSME3 THOP1 STX18 RPL13A MIS12 ANAPC16 RAB6A RASA4
